Gene list: negative regulation of microglial cell activation
Species: Homo sapiens
Database: Harmonizome dataset GO Biological Process Annotations 2023
Link: http://amigo.geneontology.org/amigo/term/GO_1903979
Set type: biological process
Association: gene-biological process associations from curated gene annotations
Measurement: association by literature curation

Genes (8):
CST7 CX3CL1 GRN LDLR NR1D1 PTPRC SYT11 TAFA3
